# cytoplasmic part (part 2 of 3)

Organism: Homo sapiens
Source: Harmonizome dataset GO Cellular Component Annotations 2015
Set type: cellular component

Any constituent part of the cytoplasm, all of the contents of a cell excluding the plasma membrane and nucleus, but including other subcellular structures. (Gene Ontology, GO_0044444)

Genes, continued:
FUT9, FXN, FXR1, FXR2, FXYD3, FYB1, FYCO1, FYN, FZD2, FZD4, FZD5, FZD6, FZD8, FZD9, FZR1, G0S2, G3BP1, G6PC1, G6PC2, G6PC3, G6PD, GAA, GAB1, GAB2, GABARAP,
GABARAPL1, GABARAPL2, GABRA2, GABRB2, GAD1, GAD2, GADD45GIP1, GAK, GAL, GAL3ST1, GAL3ST2, GAL3ST3, GAL3ST4, GALC, GALE, GALK1, GALNS, GALNT1, GALNT10, GALNT11, GALNT12, GALNT13, GALNT14, GALNT15, GALNT16,
GALNT17, GALNT18, GALNT2, GALNT3, GALNT5, GALNT6, GALNT7, GALNT8, GALNT9, GALNTL5, GALNTL6, GALT, GAMT, GANAB, GAPDH, GAPDHS, GAPVD1, GARS1, GART, GAS2, GAS6, GASK1B, GATB, GATC, GATM,
GBA1, GBA2, GBA3, GBE1, GBF1, GBGT1, GBP1, GBP2, GBP5, GC, GCAT, GCC1, GCC2, GCDH, GCG, GCGR, GCH1, GCHFR, GCK, GCKR, GCLC, GCLM, GCN1, GCNT1, GCNT2,
GCNT3, GCNT4, GCNT7, GCSH, GDA, GDAP1, GDAP2, GDI1, GDI2, GDPD5, GEMIN2, GEMIN4, GEMIN5, GEMIN6, GEMIN7, GEMIN8, GET1, GET3, GET4, GFAP, GFER, GFM1, GFM2, GFPT1, GFPT2,
GFY, GGA1, GGA2, GGA3, GGCT, GGCX, GGH, GGN, GGNBP2, GGPS1, GHDC, GHITM, GHRHR, GHRL, GIMAP1, GIMAP4, GIMAP5, GIMAP6, GIMAP8, GIP, GIPC1, GIT1, GJA1, GJB1, GJB2,
GJB6, GJC1, GK, GK2, GKAP1, GKN1, GLA, GLB1, GLB1L, GLB1L2, GLB1L3, GLCE, GLDC, GLG1, GLI1, GLI2, GLI3, GLIPR1L1, GLIPR2, GLIS3, GLMP, GLOD4, GLRX, GLRX2, GLRX3,
GLRX5, GLS, GLS2, GLUD1, GLUD2, GLUL, GLYAT, GLYATL1, GLYATL2, GLYATL3, GLYCTK, GLYR1, GM2A, GMIP, GMNN, GMPPB, GMPR, GMPR2, GMPS, GNA11, GNA13, GNAI1, GNAI2, GNAI3, GNAQ,
GNAS, GNAT1, GNAT3, GNAZ, GNB1, GNB2, GNB4, GNE, GNL3L, GNPAT, GNPNAT1, GNPTAB, GNPTG, GNS, GOLGA1, GOLGA2, GOLGA3, GOLGA4, GOLGA5, GOLGA6A, GOLGA6B, GOLGA6C, GOLGA6D, GOLGA7, GOLGA7B,
GOLGA8A, GOLGA8B, GOLGA8H, GOLGA8J, GOLGA8M, GOLGA8N, GOLGA8O, GOLGA8R, GOLGB1, GOLIM4, GOLM1, GOLM2, GOLPH3, GOLPH3L, GOLT1A, GOLT1B, GOPC, GORAB, GORASP1, GORASP2, GOSR1, GOSR2, GOT1, GOT2, GPAA1,
GPAM, GPAT2, GPAT3, GPAT4, GPC1, GPC2, GPC3, GPC4, GPC5, GPC6, GPCPD1, GPD1, GPD1L, GPD2, GPER1, GPI, GPLD1, GPNMB, GPR107, GPR137B, GPR143, GPR161, GPR37, GPRC5A, GPRC5B,
GPRC5C, GPSM1, GPSM2, GPT, GPT2, GPX1, GPX2, GPX4, GPX7, GPX8, GRAMD2B, GRAMD4, GRAP, GRAP2, GRB10, GRB14, GRB2, GRB7, GRHL1, GRHPR, GRIA1, GRIA2, GRIA3, GRIA4, GRIK2,
GRIK3, GRIK5, GRIN1, GRIN2A, GRIN2B, GRINA, GRIP1, GRIP2, GRIPAP1, GRK2, GRK4, GRM4, GRM6, GRM7, GRN, GRPEL1, GRPEL2, GRSF1, GSAP, GSDMA, GSDMC, GSG1, GSK3A, GSK3B, GSN,
GSPT2, GSR, GSS, GSTA1, GSTA2, GSTA3, GSTA4, GSTK1, GSTM1, GSTM2, GSTM3, GSTM4, GSTM5, GSTO1, GSTO2, GSTP1, GSTT1, GSTZ1, GTPBP1, GTPBP10, GTPBP3, GTPBP4, GTPBP8, GTSE1, GUCY1A1,
GUCY1B1, GUCY2C, GUF1, GUK1, GUSB, GXYLT1, GYG1, GYG2, GYPC, GYS1, GYS2, GZF1, GZMB, H1-0, H6PD, HAAO, HABP4, HACD1, HACD2, HACD3, HACD4, HACE1, HACL1, HADH, HADHA,
HADHB, HAGH, HAL, HAMP, HAO1, HAO2, HAP1, HARS1, HARS2, HAUS2, HAX1, HBB, HBD, HBE1, HBEGF, HBG1, HBG2, HBM, HBQ1, HBZ, HCCS, HCFC1, HCK, HCN4, HCRT,
HDAC1, HDAC3, HDAC4, HDAC5, HDAC6, HDAC8, HDC, HDDC2, HDGFL2, HDHD3, HDHD5, HEATR1, HEBP1, HEBP2, HECTD3, HECW1, HEMK1, HENMT1, HEPACAM2, HEPH, HERC1, HERC2, HERC3, HERC4, HERC5,
HERC6, HERPUD1, HEXA, HEXB, HFE, HGD, HGF, HGS, HGSNAT, HHAT, HHATL, HIBADH, HIBCH, HID1, HIF1A, HIF1AN, HIF3A, HIGD1A, HIGD2A, HIKESHI, HILPDA, HINT2, HINT3, HIP1, HIP1R,
HIVEP1, HK1, HK2, HK3, HKDC1, HLA-DMB, HLA-DOA, HLA-DOB, HLA-DPA1, HLA-DPB1, HLA-DQA2, HLA-DQB1, HLA-DQB2, HLA-DRA, HLA-DRB1, HLA-DRB3, HLA-DRB4, HLA-DRB5, HLA-E, HLA-F, HLA-G, HLCS, HM13, HMBS, HMCN1,
HMGA1, HMGB2, HMGCL, HMGCLL1, HMGCR, HMGCS1, HMGCS2, HMOX1, HMOX2, HNRNPC, HNRNPD, HNRNPU, HOGA1, HOMER1, HOMER3, HOOK1, HOOK2, HOOK3, HOXB9, HP, HPD, HPGD, HPGDS, HPN, HPRT1,
HPS1, HPS3, HPS4, HPS5, HPS6, HPSE, HPX, HRAS, HRC, HRG, HRK, HRNR, HS2ST1, HS3ST1, HS3ST2, HS3ST3A1, HS3ST3B1, HS3ST4, HS3ST5, HS6ST1, HS6ST2, HSCB, HSD11B1, HSD11B2, HSD17B1,
HSD17B10, HSD17B12, HSD17B14, HSD17B2, HSD17B3, HSD17B4, HSD17B6, HSD17B7, HSD17B8, HSD3B1, HSD3B2, HSD3B7, HSDL1, HSDL2, HSF1, HSF2BP, HSH2D, HSP90AA1, HSP90AB1, HSP90B1, HSPA13, HSPA14, HSPA1L, HSPA2, HSPA4,
HSPA4L, HSPA5, HSPA6, HSPA8, HSPA9, HSPB1, HSPB2, HSPB7, HSPB8, HSPD1, HSPE1, HSPG2, HSPH1, HTR2A, HTR4, HTR5A, HTRA1, HTRA2, HTT, HYAL1, HYAL2, HYAL3, HYOU1, IARS1, IARS2,
IBA57, ICA1, ICMT, ID1, ID2, IDE, IDH1, IDH2, IDH3A, IDH3B, IDH3G, IDI1, IDI2, IDO1, IDO2, IDS, IDUA, IER3IP1, IFI16, IFI27, IFI30, IFI35, IFI6, IFIH1, IFIT1,
IFIT2, IFIT3, IFITM3, IFNGR1, IFNGR2, IFT140, IFT172, IFT20, IFT52, IFT54, IFT57, IFT74, IFT88, IGBP1, IGF1, IGF2, IGF2BP1, IGF2BP2, IGF2BP3, IGF2R, IGFBP2, IGFBP6, IGFN1, IKBIP, IKBKB,
IKBKE, IKBKG, IL15, IL15RA, IL17RD, IL18, IL1A, IL1B, IL22RA2, IL24, IL26, IL33, IL37, IL4I1, ILDR1, ILDR2, ILF3, ILK, ILRUN, IMMP1L, IMMP2L, IMMT, IMP3, IMPA1, IMPA2,
IMPDH1, IMPDH2, INA, INCENP, INF2, ING2, INHBB, INMT, INPP1, INPP4A, INPP4B, INPP5B, INPP5D, INPP5E, INPP5J, INPP5K, INPPL1, INS, INSIG1, INSIG2, INSL3, INSR, IP6K1, IP6K3, IPO5,
IPO8, IPPK, IQCB1, IQCN, IQGAP1, IQSEC1, IQSEC2, IQSEC3, IQUB, IRAG1, IRAG2, IRAK1, IRAK2, IRAK4, IREB2, IRF1, IRF2, IRF3, IRF4, IRF5, IRF6, IRF7, IRF8, IRF9, IRGM,
IRS1, IRS2, IRS4, ISCA1, ISCA2, ISCU, ISG15, ISL1, ISOC1, ISOC2, IST1, ISYNA1, ITCH, ITFG2, ITGA1, ITGA2, ITGA2B, ITGA3, ITGA8, ITGAV, ITGB1, ITGB1BP1, ITGB1BP2, ITGB3, ITGB3BP,
ITGB5, ITK, ITM2B, ITM2C, ITPA, ITPK1, ITPKA, ITPKB, ITPKC, ITPR1, ITPR2, ITPR3, ITSN1, IVD, IZUMO1, JAGN1, JAK1, JAK2, JAK3, JAKMIP2, JAKMIP3, JAM3, JKAMP, JOSD2, JPH1,
JPH2, JPH3, JPH4, JSRP1, JTB, JUN, JUP, KALRN, KANK2, KARS1, KAT2B, KAT5, KAT6A, KATNB1, KBTBD8, KCNA1, KCNA2, KCNA5, KCNAB1, KCNAB2, KCND3, KCNE1, KCNE2, KCNG3, KCNH1,
KCNH2, KCNIP3, KCNIP4, KCNJ11, KCNJ2, KCNJ4, KCNJ6, KCNJ8, KCNK1, KCNK2, KCNK9, KCNN2, KCNQ1, KCNRG, KCNS3, KCTD5, KCTD7, KDELR1, KDELR2, KDELR3, KDF1, KDR, KDSR, KEAP1, KERA,
KGD4, KHK, KHSRP, KIAA0319, KIAA0319L, KIDINS220, KIF11, KIF13A, KIF15, KIF16B, KIF17, KIF18A, KIF18B, KIF1B, KIF1C, KIF20A, KIF22, KIF23, KIF24, KIF26A, KIF2A, KIF2B, KIF2C, KIF3A, KIF3B,
KIF3C, KIF4A, KIF4B, KIF5A, KIF5B, KIFAP3, KIFBP, KIFC1, KIFC3, KIRREL1, KIT, KLC1, KLC2, KLF5, KLHDC3, KLHL12, KLHL14, KLHL17, KLHL2, KLHL20, KLHL3, KLHL40, KLHL41, KLK11, KLK13,
KLK5, KLK6, KLK7, KMO, KNCN, KNG1, KNL1, KNTC1, KPNA1, KPNA2, KPNA3, KPNA4, KPNA5, KPNA7, KPNB1, KPTN, KRAS, KREMEN2, KRT14, KRT18, KRT19, KRT2, KRT5, KRT8, KRTAP6-1,
KRTCAP2, KSR1, KTN1, KXD1, KY, KYAT1, KYAT3, KYNU, L2HGDH, LACRT, LACTB, LACTB2, LAMB1, LAMC2, LAMP1, LAMP2, LAMP3, LAMP5, LAMTOR1, LAMTOR2, LAMTOR3, LAMTOR4, LAMTOR5, LANCL2, LAP3,
LAPTM4A, LAPTM5, LARGE1, LARGE2, LARP4B, LARP7, LARS1, LARS2, LASP1, LAT, LAT2, LATS1, LATS2, LAX1, LCE1D, LCK, LCLAT1, LCMT1, LCN2, LCP1, LCP2, LCTL, LDB3, LDHA, LDHB,
LDHD, LDLR, LDLRAD4, LDLRAP1, LEFTY2, LEPROT, LETM1, LETM2, LETMD1, LFNG, LGALS12, LGALS3, LGALS4, LGI3, LGMN, LGR5, LGR6, LHCGR, LHPP, LIAS, LIG1, LIG3, LIMD1, LIMK1, LIMS1,
LIMS2, LIN28A, LIN28B, LIPA, LIPE, LIPF, LIPG, LIPT1, LIPT2, LITAF, LLGL1, LMAN1, LMAN1L, LMAN2, LMAN2L, LMBRD1, LMF1, LMF2, LMNA, LMOD1, LMOD2, LMOD3, LMTK1, LMTK2, LNPEP,
LNPK, LONP1, LONP2, LOXL1, LPAR1, LPAR2, LPCAT1, LPCAT2, LPCAT3, LPCAT4, LPGAT1, LPIN1, LPIN2, LPIN3, LPXN, LRAT, LRBA, LRIG3, LRIT1, LRIT3, LRP1, LRP2, LRP5, LRP6, LRPAP1,
LRPPRC, LRRC10, LRRC59, LRRC8C, LRRC8D, LRRCC1, LRRFIP1, LRRK1, LRRK2, LRRN3, LRRTM1, LSG1, LSM1, LSM14A, LSM2, LSM3, LSM4, LSM5, LSM6, LSM7, LSS, LST1, LTA4H, LTC4S, LTF,
LUM, LY96, LYN, LYPLA1, LYPLAL1, LYRM1, LYRM2, LYRM4, LYRM7, LYST, LZTFL1, M6PR, MACF1, MACROD1, MAD1L1, MAD2L1, MAEA, MAEL, MAF1, MAGEE1, MAGI2, MAGOH, MAGT1, MAIP1, MAL,
MAL2, MALL, MALSU1, MALT1, MAMDC2, MAML2, MAN1A1, MAN1A2, MAN1B1, MAN1C1, MAN2A1, MAN2A2, MAN2B1, MANBA, MANEA, MANEAL, MANF, MAOA, MAOB, MAP10, MAP1A, MAP1B, MAP1LC3A, MAP1LC3B, MAP1LC3B2,
MAP1LC3C, MAP1S, MAP2K1, MAP2K2, MAP2K3, MAP2K4, MAP2K5, MAP2K6, MAP2K7, MAP3K1, MAP3K12, MAP3K13, MAP3K14, MAP3K2, MAP3K3, MAP3K4, MAP3K5, MAP3K7, MAP3K7CL, MAP3K8, MAP4K2, MAP6, MAP6D1, MAP7, MAP9,
MAPDA, MAPK1, MAPK10, MAPK11, MAPK12, MAPK13, MAPK14, MAPK3, MAPK7, MAPK8, MAPK8IP1, MAPK8IP3, MAPK9, MAPKAP1, MAPKAPK2, MAPKAPK3, MAPRE1, MAPT, MARCHF1, MARCHF11, MARCHF2, MARCHF3, MARCHF4, MARCHF5, MARCHF6,
MARCHF8, MARCHF9, MARCKS, MARCO, MARF1, MARK2, MARK4, MARS1, MARS2, MARVELD2, MARVELD3, MAT1A, MAT2A, MAT2B, MATK, MAVS, MBNL1, MBOAT1, MBOAT2, MBOAT4, MBOAT7, MBTPS1, MBTPS2, MCAT, MCCC1,
MCCC2, MCCD1, MCEE, MCF2, MCF2L, MCFD2, MCL1, MCM3, MCM3AP, MCM7, MCOLN1, MCTS1, MCU, MCUB, MCUR1, MDFIC, MDGA1, MDH1, MDH2, MDM2, ME1, ME2, ME3, MEAK7, MECOM,
MECP2, MECR, MED28, MED7, MEF2C, MEFV, MELK, MEN1, MESD, MEST, METAP1, METAP1D, METAP2, METTL1, METTL14, METTL17, METTL3, MEX3A, MEX3B, MEX3D, MFF, MFN1, MFN2, MFNG, MFSD12,
MFSD2A, MFSD8, MGARP, MGAT1, MGAT2, MGAT3, MGAT4A, MGAT4B, MGAT4C, MGAT5, MGAT5B, MGLL, MGME1, MGRN1, MGST1, MGST2, MGST3, MIA2, MIA3, MIB1, MIB2, MICALL1, MICALL2, MICOS10, MICOS13,
MICU1, MICU2, MICU3, MID1, MID1IP1, MIDN, MIEF1, MIEF2, MIEN1, MILR1, MIMS1, MINK1, MINPP1, MIOS, MIPEP, MIS12, MISP, MITD1, MIX23, MKKS, MKLN1, MKNK1, MKS1, MLANA, MLC1,
MLEC, MLPH, MLST8, MLXIP, MLXIPL, MLYCD, MMAA, MMAB, MMACHC, MMADHC, MMD, MMD2, MME, MMEL1, MMGT1, MMP11, MMP14, MMP16, MMP2, MMP23B, MMP24, MMP27, MMP3, MMRN1, MMS19,
MMUT, MNS1, MOAP1, MOB1A, MOB1B, MOB2, MOB4, MOBP, MOCOS, MOCS1, MOCS2, MOCS3, MOGAT1, MOGAT2, MOGAT3, MOGS, MON2, MORC2, MOSPD1, MOV10, MOXD1, MPC1, MPC1L, MPC2, MPDU1,
MPDZ, MPG, MPHOSPH9, MPI, MPIG6B, MPLKIP, MPO, MPP1, MPP7, MPPE1, MPST, MPV17, MPV17L, MPV17L2, MR1, MRAP, MRAP2, MRC1, MRE11, MREG, MRFAP1, MRGPRX2, MRI1, MRM1, MRM2,
MRM3, MRPL1, MRPL10, MRPL11, MRPL12, MRPL13, MRPL14, MRPL15, MRPL16, MRPL17, MRPL18, MRPL19, MRPL2, MRPL20, MRPL21, MRPL22, MRPL23, MRPL24, MRPL27, MRPL28, MRPL3, MRPL30, MRPL32, MRPL33, MRPL34,
MRPL35, MRPL36, MRPL37, MRPL38, MRPL39, MRPL4, MRPL40, MRPL41, MRPL42, MRPL43, MRPL44, MRPL46, MRPL47, MRPL48, MRPL49, MRPL50, MRPL51, MRPL52, MRPL53, MRPL54, MRPL55, MRPL57, MRPL58, MRPL9, MRPS10,
MRPS11, MRPS12, MRPS14, MRPS15, MRPS16, MRPS17, MRPS18A, MRPS18B, MRPS18C, MRPS2, MRPS21, MRPS22, MRPS23, MRPS24, MRPS25, MRPS26, MRPS27, MRPS28, MRPS30, MRPS31, MRPS33, MRPS34, MRPS35, MRPS5, MRPS6,
MRPS7, MRPS9, MRRF, MRS2, MS4A2, MS4A3, MSH6, MSLN, MSMO1, MSR1, MSRA, MSRB2, MSRB3, MSTO1, MT-ATP6, MT-ATP8, MT-CO1, MT-CO2, MT-CO3, MT-CYB, MT-ND1, MT-ND2, MT-ND3, MT-ND4, MT-ND4L,
MT-ND5, MT-ND6, MT1A, MT1B, MT1E, MT1F, MT1G, MT1H, MT1M, MT1X, MT2A, MT3, MTAP, MTARC1, MTARC2, MTCH1, MTCH2, MTCP1, MTDH, MTERF1, MTERF2, MTERF3, MTERF4, MTFMT, MTFP1,
MTFR1, MTFR2, MTG1, MTG2, MTHFD1, MTHFD1L, MTHFD2, MTHFD2L, MTHFR, MTIF2, MTIF3, MTM1, MTMR1, MTMR14, MTMR2, MTMR3, MTMR4, MTMR6, MTMR7, MTO1, MTOR, MTPAP, MTPN, MTR, MTRES1,
MTRF1, MTRF1L, MTRFR, MTRR, MTSS1, MTTP, MTUS1, MTUS2, MTX1, MTX2, MTX3, MUC1, MUC13, MUC15, MUC16, MUC17, MUC2, MUC20, MUC21, MUC4, MUC5B, MUC6, MUC7, MUCL1, MUL1,
MUTYH, MVB12A, MVB12B, MVD, MVK, MVP, MX1, MX2, MYADM, MYB, MYBPC1, MYBPC2, MYBPC3, MYC, MYCBP, MYD88, MYDGF, MYH1, MYH10, MYH11, MYH13, MYH15, MYH2, MYH3, MYH4,
MYH6, MYH7, MYH8, MYH9, MYL1, MYL10, MYL11, MYL12A, MYL12B, MYL2, MYL3, MYL4, MYL5, MYL6, MYL6B, MYL7, MYL9, MYLK, MYLK2, MYLK3, MYO10, MYO16, MYO18A, MYO18B, MYO19,
MYO1A, MYO1B, MYO1C, MYO1D, MYO1E, MYO1F, MYO5A, MYO5B, MYO6, MYO7A, MYO9A, MYO9B, MYOC, MYOD1, MYOF, MYOM1, MYOM2, MYOM3, MYOT, MYOZ2, MYOZ3, MYPN, MYRF, MYRIP, MZB1,
MZT1, MZT2A, MZT2B, N4BP2, N4BP3, NAA10, NAA11, NAA15, NAA16, NAA20, NAA25, NAA30, NAA35, NAA38, NAA50, NAA60, NAAA, NADK, NADK2, NADSYN1, NAE1, NAGA, NAGLU, NAGPA, NAGS,
NAIF1, NAMPT, NANOS1, NANOS2, NANOS3, NANP, NANS, NAP1L1, NAPA, NAPB, NAPG, NAPRT, NAPSA, NARS1, NARS2, NAT1, NAT16, NAT2, NAT8, NAT8B, NAXD, NAXE, NBAS, NBEA, NBEAL2,
NBR1, NCALD, NCAM1, NCAN, NCAPD2, NCAPG, NCAPH, NCBP1, NCBP2, NCDN, NCEH1, NCF1, NCF2, NCF4, NCK1, NCK2, NCKAP1, NCKAP1L, NCKIPSD, NCLN, NCS1, NCSTN, NDC80, NDE1, NDEL1,
NDFIP1, NDFIP2, NDN, NDOR1, NDRG1, NDRG2, NDRG4, NDST1, NDST2, NDST3, NDST4, NDUFA1, NDUFA10, NDUFA11, NDUFA12, NDUFA13, NDUFA2, NDUFA3, NDUFA5, NDUFA6, NDUFA7, NDUFA8, NDUFA9, NDUFAB1, NDUFAF1,
NDUFAF2, NDUFAF3, NDUFAF4, NDUFAF5, NDUFAF6, NDUFAF7, NDUFAF8, NDUFB1, NDUFB10, NDUFB11, NDUFB2, NDUFB3, NDUFB4, NDUFB5, NDUFB6, NDUFB7, NDUFB8, NDUFB9, NDUFC1, NDUFC2, NDUFC2-KCTD14, NDUFS1, NDUFS2, NDUFS3, NDUFS4,
NDUFS5, NDUFS6, NDUFS7, NDUFS8, NDUFV1, NDUFV2, NDUFV3, NEB, NEBL, NECAB3, NECAP1, NECAP2, NEDD1, NEDD4, NEDD4L, NEDD8, NEDD9, NEFH, NEFL, NEFM, NEK1, NEK2, NEK6, NEK9, NELFE,
NELL1, NET1, NEU1, NEU2, NEU4, NEURL1, NEURL2, NEURL4, NEXN, NF2, NFATC1, NFATC2, NFATC3, NFATC4, NFE2L1, NFE2L2, NFKB1, NFKB2, NFKBIA, NFKBIB, NFKBIE, NFKBIL1, NFS1, NFU1, NGB,
NGEF, NGF, NGFR, NHERF4, NHLRC1, NIBAN2, NIF3L1, NIN, NINL, NIPA1, NIPA2, NIPSNAP1, NIPSNAP2, NIPSNAP3A, NISCH, NIT1, NIT2, NKD2, NKRF, NLGN3, NLK, NLN, NLRC4, NLRC5, NLRP1,
NLRP3, NLRP4, NLRP5, NLRX1, NME1, NME3, NME4, NME6, NMNAT2, NMNAT3, NMRAL1, NMT1, NMT2, NNMT, NNT, NOA1, NOCT, NOD1, NOD2, NOL3, NOL6, NOL7, NOMO2, NOP14, NOS1,
NOS1AP, NOS2, NOS3, NOSIP, NOSTRIN, NOTCH1, NOTCH2, NOTCH3, NOTCH4, NOX1, NOX4, NOX5, NPAS2, NPC1, NPC1L1, NPC2, NPEPPS, NPHP1, NPHP3, NPHP4, NPHS2, NPL, NPLOC4, NPM1, NPM2,
NPNT, NPPA, NPPC, NPTX1, NPY, NQO1, NR0B1, NR1I3, NR3C1, NR3C2, NRAS, NRBP1, NRDC, NRP1, NRROS, NRSN1, NRSN2, NSDHL, NSF, NSFL1C, NSG1, NSG2, NSL1, NSMF, NSUN4,
NT5C, NT5C1A, NT5C2, NT5C3A, NT5DC3, NT5M, NTAQ1, NTF3, NTF4, NTHL1, NTN3, NTRK1, NTRK2, NTS, NTSR1, NUBP1, NUBPL, NUCB1, NUCB2, NUCLEOLIN, NUDC, NUDT1, NUDT10, NUDT11, NUDT12,
NUDT13, NUDT15, NUDT18, NUDT19, NUDT2, NUDT3, NUDT4, NUDT5, NUDT6, NUDT7, NUDT8, NUDT9, NUF2, NUFIP1, NUFIP2, NUMA1, NUMB, NUP107, NUP133, NUP160, NUP210, NUP214, NUP37, NUP42, NUP43,
NUP85, NUP88, NUP98, NUS1, NUTF2, NVL, NXF1, NXN, NXNL1, OAS1, OAS2, OAS3, OASL, OAT, OAZ1, OAZ2, OAZ3, OBSCN, OBSL1, OCA2, OCIAD1, OCIAD2, OCLN, OCRL, ODAD1,
ODAD2, ODAD3, ODC1, ODF1, ODF2, ODF4, OFD1, OGA, OGDH, OGDHL, OGFOD1, OGG1, OGN, OGT, OLFM3, OLFM4, OMA1, OMD, OOEP, OPA1, OPA3, OPALIN, OPHN1, OPLAH, OPRL1,
OPRM1, OPTN, OR2A4, OR2C1, ORC1, ORMDL1, ORMDL2, ORMDL3, OS9, OSBP, OSBPL11, OSBPL1A, OSBPL3, OSBPL5, OSBPL6, OSBPL7, OSBPL9, OSGEPL1, OST4, OSTC, OSTM1, OTC, OTOF, OTOG, OTUD5,
OVGP1, OXA1L, OXCT1, OXCT2, OXLD1, OXNAD1, OXR1, OXSM, OXT, P2RX3, P2RX4, P2RY1, P2RY12, P2RY13, P3H1, P3H2, P3H3, P4HA1, P4HA2, P4HA3, P4HB, P4HTM, PABPC1, PABPC4, PABPC5,
PACRG, PACS1, PACS2, PACSIN1, PACSIN2, PACSIN3, PAFAH1B1, PAFAH1B2, PAFAH1B3, PAH, PAICS, PAIP1, PAK1, PAK2, PAK3, PAK4, PAK5, PALD1, PALLD, PALM, PAM16, PAN2, PAN3, PANK1, PANK2,
PANX1, PAOX, PAPOLB, PAPSS1, PAPSS2, PAQR3, PARD3, PARD6A, PARD6B, PARD6G, PARG, PARK7, PARL, PARM1, PARN, PARP10, PARP16, PARP3, PARP9, PARS2, PARVA, PARVB, PASK, PATE4, PATJ,
PATL1, PATL2, PAX2, PAXBP1, PBXIP1, PC, PCBD1, PCBD2, PCBP2, PCBP3, PCCA, PCCB, PCK1, PCK2, PCLAF, PCLO, PCM1, PCMT1, PCNT, PCP4, PCSK1, PCSK1N, PCSK2, PCSK4, PCSK5,
PCSK6, PCSK7, PCSK9, PCTP, PCYOX1, PCYOX1L, PCYT1A, PCYT1B, PCYT2, PDC, PDCD10, PDCD11, PDCD4, PDCD6, PDCD6IP, PDE10A, PDE11A, PDE12, PDE1A, PDE1B, PDE1C, PDE2A, PDE3A, PDE3B, PDE4A,
PDE4B, PDE4C, PDE4D, PDE4DIP, PDE5A, PDE6D, PDE7A, PDE7B, PDE8A, PDE8B, PDE9A, PDF, PDGFA, PDGFB, PDGFC, PDGFD, PDGFRB, PDHA1, PDHA2, PDHB, PDHX, PDIA2, PDIA3, PDIA4, PDIA5,
PDIA6, PDILT, PDK1, PDK2, PDK3, PDK4, PDLIM2, PDLIM3, PDLIM5, PDP1, PDP2, PDPK1, PDPR, PDS5A, PDS5B, PDSS1, PDSS2, PDX1, PDXK, PDXP, PDZD11, PDZD2, PDZD4, PEBP4, PECAM1,
PECR, PELI1, PELI2, PELI3, PEMT, PER2, PERP, PET100, PET117, PEX1, PEX10, PEX11A, PEX11B, PEX11G, PEX12, PEX13, PEX14, PEX16, PEX19, PEX2, PEX26, PEX3, PEX5, PEX5L, PEX6,
PEX7, PF4, PFAS, PFDN2, PFDN4, PFKFB1, PFKFB2, PFKFB3, PFKFB4, PFKL, PFKM, PFKP, PFN1, PGAM1, PGAM2, PGAM5, PGAP1, PGAP2, PGAP3, PGAP6, PGD, PGK1, PGLS, PGM1, PGM2,
PGM2L1, PGM3, PGM5, PGPEP1, PGR, PGRMC1, PGS1, PHACTR1, PHAX, PHB1, PHB2, PHETA1, PHETA2, PHEX, PHGDH, PHKA1, PHKA2, PHKB, PHKG1, PHKG2, PHLDA1, PHLPP1, PHLPP2, PHOSPHO1, PHPT1,
PHTF1, PHTF2, PHYH, PHYHIPL, PHYKPL, PI4K2A, PI4K2B, PI4KA, PI4KB, PICALM, PICK1, PIDD1, PIEZO1, PIF1, PIGA, PIGB, PIGC, PIGF, PIGG, PIGH, PIGK, PIGL, PIGM, PIGN, PIGO,
PIGP, PIGQ, PIGS, PIGT, PIGU, PIGV, PIGW, PIGX, PIGY, PIGZ, PIK3AP1, PIK3C2A, PIK3C2B, PIK3C2G, PIK3C3, PIK3CA, PIK3CB, PIK3CD, PIK3CG, PIK3R1, PIK3R2, PIK3R3, PIK3R4, PIK3R5, PIK3R6,
PIKFYVE, PIN4, PINK1, PINX1, PIP4K2A, PIP4K2B, PIP4P1, PIP4P2, PIP5K1A, PIP5K1B, PIP5K1C, PIPOX, PISD, PITPNB, PITPNM1, PITRM1, PIWIL1, PIWIL2, PIWIL4, PJA2, PKD1, PKD2, PKD2L1, PKDCC, PKHD1,
PKHD1L1, PKLR, PKM, PKMYT1, PKN1, PKN2, PKN3, PKP4, PLA1A, PLA2G12A, PLA2G15, PLA2G1B, PLA2G2A, PLA2G2F, PLA2G3, PLA2G4A, PLA2G4C, PLA2G4D, PLA2G4E, PLA2G4F, PLA2G5, PLA2G6, PLAAT3, PLAGL1, PLAT,
PLAUR, PLBD1, PLBD2, PLCB1, PLCB2, PLCB3, PLCB4, PLCD1, PLCD3, PLCD4, PLCE1, PLCG1, PLCG2, PLCH1, PLCZ1, PLD1, PLD2, PLD3, PLD4, PLD6, PLEC, PLEK, PLEKHA3, PLEKHA5, PLEKHA8,
PLEKHB2, PLEKHF1, PLEKHF2, PLEKHG2, PLEKHG5, PLEKHH2, PLG, PLGRKT, PLIN1, PLIN2, PLIN3, PLIN5, PLK1, PLK2, PLK3, PLK4, PLN, PLOD1, PLOD2, PLOD3, PLP2, PLPBP, PLPP3, PLPP7, PLSCR1,
PLSCR3, PLVAP, PMAIP1, PMEL, PMEPA1, PML, PMM1, PMM2, PMPCA, PMPCB, PMVK, PNKD, PNMT, PNP, PNPLA2, PNPLA3, PNPLA6, PNPLA7, PNPLA8, PNPO, PNPT1, PNRC2, POC1A, POC1B, POC1B-GALNT4,
POC5, POFUT1, POFUT2, POFUT3, POFUT4, POGLUT1, POGLUT2, POGLUT3, POLD3, POLDIP2, POLG, POLG2, POLR1C, POLR1D, POLR1G, POLR2D, POLR2E, POLR2F, POLR2G, POLR2H, POLR2K, POLR2L, POLR3A, POLR3B, POLR3C,
POLR3D, POLR3F, POLR3G, POLR3GL, POLR3H, POLR3K, POLRMT, POM121, POMC, POMGNT1, POMGNT2, POMK, POMP, POMT1, POMT2, PON2, POP7, POR, PORCN, POSTN, POTEF, POU5F1, PPA1, PPA2, PPARG,
PPARGC1A, PPARGC1B, PPAT, PPBP, PPCDC, PPCS, PPEF1, PPFIA1, PPFIA2, PPFIA3, PPFIA4, PPHLN1, PPIA, PPIB, PPIF, PPIL2, PPIP5K1, PPIP5K2, PPL, PPM1A, PPM1B, PPM1E, PPM1F, PPM1K, PPM1L,
PPOX, PPP1CA, PPP1CB, PPP1CC, PPP1R12A, PPP1R15A, PPP1R1B, PPP1R3B, PPP1R3C, PPP1R3D, PPP1R9A, PPP1R9B, PPP2CA, PPP2CB, PPP2R1A, PPP2R2A, PPP2R2B, PPP2R5A, PPP2R5B, PPP2R5D, PPP3CA, PPP3CB, PPP3CC, PPP3R1, PPP5C

Link: http://amigo.geneontology.org/amigo/term/GO:0044444
